Phenotype: S-shaped cell
Species: Schizosaccharomyces pombe
Database: PomBase single-locus phenotype annotations
Description: A cell morphology phenotype observed in the vegetative growth phase of the life cycle in which a single cell grows in a shape that consists of two curves in opposite directions.
Identifier: FYPO:0003595
Synonyms: kinked cell; kinky cell; S-shaped vegetative cell; sigmoid cell; Z-shaped cell
Parent terms: is a abnormal vegetative cell shape

Genes whose perturbation gives this phenotype (27):
- ria1 (GTPase Ria1): ria1delta (deletion, experimental phenotypic) PMID:25373780
- dep1 (Rpd3L histone deacetylase complex subunit, Sds3-like family protein Dep1): dep1delta (deletion, experimental phenotypic) PMID:25373780
- cdt2 (WD repeat protein Cdt2): cdt2delta (deletion, experimental phenotypic) PMID:25373780
- rtr1 (RNA polymerase II CTD phosphatase Rtr1): rtr1delta (deletion, experimental phenotypic) PMID:25373780
- sal3 (karyopherin/importin beta family nuclear import signal receptor Sal3): sal3delta (deletion, experimental phenotypic) PMID:25373780
- med20 (mediator complex subunit Med20): med20delta (deletion, experimental phenotypic) PMID:25373780
- pep3 (ubiquitin-protein ligase E3): pep3delta (deletion, experimental phenotypic) PMID:25373780
- mto1 (gamma tubulin complex linker Mto1): mto1delta (deletion, microscopy) PMID:25210736
- vps16 (HOPS complex subunit Vps16): vps16delta (deletion, experimental phenotypic) PMID:25373780
- tea4 (tip elongation aberrant protein Tea4): tea4delta (deletion, microscopy) PMID:25210736
- med18 (mediator complex subunit Med18): med18delta (deletion, experimental phenotypic) PMID:25373780
- mss116 (ATP-dependent RNA helicase Mss116): mss116delta (deletion, microscopy) PMID:25210736
- tup12 (transcriptional corepressor Tup12): tup12delta (deletion, experimental phenotypic) PMID:25373780
- mal3 (microtubule-binding protein Mal3): mal3delta (deletion, microscopy) PMID:25210736
- tip1 (CLIP170 family protein Tip1): tip1delta (deletion, microscopy) PMID:25210736
- rxt2 (Clr6 and Rpd3L histone deacetylase complex subunit Rxt2): rxt2delta (deletion, experimental phenotypic) PMID:25373780
- brl2 (histone H2B-K119 ubiquitin ligase complex (HULC) subunit, ubiquitin-protein ligase E3 Brl2): brl2delta (deletion, experimental phenotypic) PMID:25373780
- swr1 (Swr1 complex histone chaperone module subunit, SNF2 family ATP-dependent chromatin remodeller Swr1): swr1delta (deletion, microscopy) PMID:25210736
- swc2 (Swr1 complex histone chaperone module subunit Swc2): swc2delta (deletion, microscopy) PMID:25210736
- apl4 (AP-1 complex subunit gamma): apl4delta (deletion, experimental phenotypic) PMID:25373780
- cph2 (Clr6 histone deacetylase-associated PHD protein-2 Cph2): cph2delta (deletion, experimental phenotypic) PMID:25373780
- alp14 (microtubule polymerase alp14): alp14delta (deletion, microscopy) PMID:25210736
- SPOM_SPBC17A3.05C (J domain-containing protein): SPBC17A3.05cdelta (deletion, experimental phenotypic) PMID:25373780
- tea1 (cell end marker Tea1): tea1delta (deletion, microscopy) PMID:25210736
- pom1 (DYRK family cell polarity protein kinase Pom1): pom1delta (deletion, microscopy) PMID:25210736
- utp502 (ribonucleoprotein complex protein Utp502): utp502delta (deletion, experimental phenotypic) PMID:25373780
- tea2 (kinesin family plus-end directed microtubule motor Tea2): tea2delta (deletion, microscopy) PMID:25210736
